Gene list: MP_CHROMATOLYSIS
Species: Mus musculus
Database: MSigDB 2026.2.Mm, Mammalian Phenotype Ontology
Description: the dissolution of the granules of chromophil substance in a nerve cell body that may occur in injured cells or axons
Exact source: MP:0002883

Members (6):
- Dst (dystonin)
- Cdk5 (cyclin dependent kinase 5)
- Pitpna (phosphatidylinositol transfer protein, alpha)
- Gdap1 (ganglioside-induced differentiation-associated-protein 1)
- Zfp106 (zinc finger protein 106)
- Atp8a2 (ATPase, aminophospholipid transporter-like, class I, type 8A, member 2)
